Gene list: CTV-1
Species: Homo sapiens
Database: Harmonizome dataset COSMIC Cell Line Gene CNV Profiles
Description: disease: leukemia, acute myeloid (Cell Line Ontology, CLO_0002638)
Set type: cell line
Association: gene-cell line associations by copy number variation of gene across cell lines
Measurement: copy number variation by microarray

Low copy number (13):
- CALM2 (calmodulin 2)
- STPG4 (sperm-tail PG-rich repeat containing 4)
- MSH6 (mutS homolog 6)
- MIR559 (microRNA 559)
- EPCAM (epithelial cell adhesion molecule)
- FBXO11 (F-box protein 11)
- KCNK12 (potassium two pore domain channel subfamily K member 12)
- MSH2 (mutS homolog 2)
- RCBTB2 (RCC1 and BTB domain containing protein 2)
- LPAR6 (lysophosphatidic acid receptor 6)
- RB1 (RB transcriptional corepressor 1)
- TRDC (T cell receptor delta constant)
- TARP (TCR gamma alternate reading frame protein)
